# IGROV1

Organism: Homo sapiens
Source: Harmonizome dataset Achilles Cell Line Gene Essentiality Profiles
Set type: cell line
Association: gene-cell line associations by sensitivity of cell line to gene knockdown
Measurement: relative cell proliferation

Increased fitness (259):
CAP1, TRAF4, SSX1, ABHD10, BCAT1, MBD1, ITGA2B, SSX2, KCNN2, BTG2, ZNF57, WNT2B, CYP27C1, HELLS, FASN, TWF1, SERPINB2, SUCLG2, OXCT1, ADAM28, SKAP1, KRT24, IGF2BP1, SSX2B, CALB1,
ZNF701, GUCY1A2, ARL13B, NT5C1B-RDH14, KCNJ2, RASAL1, KRTAP5-2, TAS2R14, NR6A1, NDUFB9, H2BP1, COPS8, NELL1, CDC14C, ATP6V1H, PIR-FIGF, HNF1A, SSX8P, PRDX3, ATG4C, NME1-NME2, MRM3, KRT19, ACTN4, GLYR1,
ATP6V0A1, GNAI2, SERPINA12, SEC23A, FN3K, ADGRG5, SLC22A13, TIAM1, UBAP1, SPARC, EXOC2, SFTPB, IRAG2, TUFT1, MAP2K3, TGFB1, TPSD1, ANOS1, GLP2R, NSRP1, KIF5A, ABCD2, SULT4A1, TUBD1, RNF144A,
FGD5, PIN1P1, PON1, RAB40B, ITGA6, HBG1, DUSP22, TSPOAP1, BCL2L13, UCN, AP1G1, DERA, CCNJ, SSX6P, PCDHA13, SLC25A27, CACNA2D3, ZNF439, TNPO3, ARHGDIG, EPHA7, IFT57, NAPSA, TRIP10, DNA2,
RASA2, ERF, DGKH, LOC441528, HMMR, CLK2P1, H2BC18, LYRM2, LSAMP, BCL7C, ENPP2, ATP2C1, TLE1, RFX2, PREPL, KLK1, HIF1A, PRKCSH, GPR141, EPC1, TMEM130, SLC5A11, NR1I2, TNFSF15, UNKL,
TRHR, TGFBR1, WSB2, OR10A2, ZNF595, U2SURP, PDGFRA, ATP10A, KCNJ4, ANK1, OR2G2, ATP6V1C2, LY75-CD302, ADORA3, CEACAM3, F2, VSX2, ADAMTS1, ZNF382, ABHD16A, GPS1, TRIM33, NKIRAS2, OTUB2, IL20,
LRP12, PEX1, ASPH, NSD2, BRMS1, PIK3R6, TMED6, MVD, PPFIBP1, KLF10, PLPPR1, MAPKAP1, GVINP1, HNMT, PRKD3, SSX3, GATA4, LALBA, CD3G, ESCO1, ETNK1, CLEC4F, ADAMTS16, INHBB, INPP5K,
ELAVL2, GALNTL5, DPP6, UBA52, CNGA1, PIK3CG, KLHL9, TAS2R20, SLC39A13, SLIT2, GABPB1, AQP3, PZP, WIF1, CDC42, OTUD7B, IFI30, RYBP, ZNF12, DUXA, CYP26B1, MAN2B2, GPAT4, GABRQ, LY75,
PCDHB4, LAMA3, STRN, ARL3, PRICKLE1, CETN3, OLFM1, SLC39A7, UGT2B15, TXNDC8, INHBA, EAF2, OR2T5, BAZ2B, GATM, NDUFA5, SOS1, PRKCZ, SLC25A33, RAB5B, SLC16A6, TSHZ1, SRGAP3, PGLS, GPR160,
SLC16A1, IGF2R, PIN1, IDH2, NPC1, OR56B1, PROC, GABBR2, TPM2, OR51T1, SYTL2, MAP3K21, TRIM68, SOX9, NUP160, BCL2, HLA-DRB5, PDPK1, TRIM36, LMBR1, HPD, AOC3, TSC22D4, PTGER2, OR10R2,
CELSR1, IRF2BP2, ZP2, MTHFD2, ACLY, NTSR2, RPE, WNK1, RALBP1

Decreased fitness (296):
PLK3, KHSRP, NFKBIB, PLEKHA5, ACACB, H3C10, H1-7, ZIM2, RNF181, AKAP14, RDH10, AGA, EGLN1, FPR3, ZNF684, TNFSF14, PDSS1, SNAPC4, MRRF, WFDC12, GRM5, PHACTR3, XPR1, ATOH7, GLIS1,
CLK3, AKR7A2, HDGFL3, ZNF576, DDX31, PNPLA8, PTPN7, NXF3, ZNF787, ZNF333, GBA1, ZNF282, NOD2, ZNF250, PRSS2, UBE2F, ZNF581, FBXO34, TAS1R1, KRT85, AKR1E2, LIPM, BAG1, ZNF217, PCDHGA2,
OR10S1, RAB11FIP5, ARID1B, FABP1, GK2, GRM8, NPR2, CXCL6, CCNI, PCSK1, ZNF407, PLK4, PIAS3, CBX4, ZNF747, WDR83, GADD45G, OXCT2, WFDC5, ADHFE1, GNPAT, H2AC13, ID4, CTNNBL1, TUSC1,
TPMT, LIG1, EZH2, RDH8, GPR135, IGBP1P1, HECTD2, TRPC7, DNMT1, ZNF579, EIF3G, SP2, DLD, AKR1B1, NRGN, PTGR3, ZNF696, CYC1, OTX2, IL7R, WWOX, TARBP1, NPM1, ZMAT2, KLK11,
PIM1, CASP8, CDK13, RNF25, RAD52, KIR2DL4, UQCRQ, PDCD1LG2, SKI, SRPK1, LOC650157, TRIP4, MAFK, SRSF3, ZNF626, RAB22A, DKC1, FGF12, OLFML2B, RPP40, PPIA, LIMS1, TICAM2, PCK1, BMP3,
FUS, FOXS1, TUBB4A, FGFR3, IL4R, TSN, GNGT2, ARHGEF3, TRPM6, PAX8, ZC3HC1, SMPD3, CAMK1, STK38L, CDK4, ALDH3B2, BPTF, AVIL, JAK3, IL17RB, KAT8, IL18, FXYD2, PPFIA2, FXYD7,
MTHFR, ABCB7, CRKL, CHUK, ZFR, SMG6, IGBP1, TSG101, RRM1, RTEL1-TNFRSF6B, ZNF358, UTP4, PRAG1, NDUFA2, PITX3, CLN8, GALNT4, MEN1, CARD9, RASSF3, LIMK2, TMED7-TICAM2, RPS6KB1, ARF1, H2AJ,
TOX2, KDM4A, CASK, TRIM25, PPP2R5A, IL31RA, MUL1, CELA2A, PRSS36, MADD, ATP6V0E2, PRKG2, MMP25, GPR83, SYT15, MSRA, IGLL1, DMAP1, CADM3, AGPAT2, TNS3, CDC34, CAMK2G, ZNF835, LAMB3,
MRPL38, EBF2, B3GNT4, DEFB1, AK1, PRPH2, HNF1B, GDF2, LEO1, WEE1, TRPC4, LIPH, H2AC16, NDUFB7, ALYREF, ZNF48, ZNF462, AHR, CRP, TNFRSF14, ENPP6, RBMS1, H2AC7, MAGED1, RNF152,
KCNE2, CSF2, PPID, NDN, SMARCA4, ZNF32, PRKAA1, H2BC3, ALG8, ADAT3, TUBA1A, BEGAIN, CCDC71, SLU7, CARD14, SRRT, PDHA1, TARDBP, KRT73, HS6ST1, MMP2, INS-IGF2, IL13, NSF, IL17C,
PHACTR4, MSC, SLC39A4, AP3D1, ZFP36L2, PIK3CA, NUDT6, SUOX, POR, SDK1, PLPPR3, H2AC25, H2AC12, NAPA, RBM39, BCLAF3, ZFHX3, ELP1, BGLAP, DDX46, RHBDD3, H2AC6, ENTPD2, PCDHGA11, WNT1,
SLC33A1, SHC4, HOXD13, KAT5, BMP15, LRPPRC, RPTOR, PBX2, EIF2B3, RPS9, CABP4, ACHE, DDX47, CENPF, RBM8A, RAB14, SLC6A20, SLC26A3, OR7C2, ZNF624, H2BC5
